# ANGUSTIBALIN

Organism: Homo sapiens
Source: Probes & Drugs

Targets (10):
- MAPT (microtubule associated protein tau): biochemical pActivity 5.45
- XBP1 (X-box binding protein 1): biochemical pActivity 5.66
- FFP: biochemical pActivity 4.35
- RORC (RAR related orphan receptor C): biochemical pActivity 5.9
- GPR55 (G protein-coupled receptor 55): biochemical pActivity 5.35
- MYB (MYB proto-oncogene, transcription factor): cellular pActivity 6.15
- DDIT3 (DNA damage inducible transcript 3): biochemical pActivity 5.61
- MAPK1 (mitogen-activated protein kinase 1): biochemical pActivity 4.5
- PAX8 (paired box 8): cellular pActivity 6.13
- HTT (huntingtin): biochemical pActivity 5.45
